Disease: hemochromatosis type 4
Species: Rattus norvegicus
Database: Rat Genome Database disease ontology annotations
Description: A hemochromatosis that has material basis in heterozygous mutation in the SLC40A1 gene on chromosome 2q32.
Identifier: DOID:0111028
Synonyms: autosomal dominant hereditary hemochromatosis; ferroportin disease; hemochromatosis, autosomal dominant; hemochromatosis due to defect in ferroportin; HFE4
Parent terms: is a hemochromatosis
Evidence codes: ISO sequence orthology; ISS sequence or structural similarity

Genes annotated directly (1):
- Slc40a1 (solute carrier family 40 member 1): ISO from CTD; ISO from OMIM; ISO from ClinVar PMID:11431687; 1 more
